Relations of Homo sapiens RNF168 in MSigDB transcription factor motif sets, through Pathway Commons

RNF168 has its expression controlled by ELK1; SP1.